Disease: Pick's disease
Species: Xenopus laevis
Database: Alliance of Genome Resources disease annotations
Description: A frontotemporal dementia that is characterized by a spectrum of neuropsychiatric symptoms ranging from those that affect the patient's personality to those that cause a decline in cognitive function.
Identifier: DOID:11870
Synonyms: circumscribed lobar atrophy of the brain; circumscribed lobar brain atrophy; dementia in Pick's disease; dementia with lobar atrophy and neuronal cytoplasmic inclusions; Lobar Atrophy (Brain); Lobar Atrophy Of Brain
Parent terms: is a frontotemporal dementia
Evidence codes: IEA electronic annotation

Associated genes (19):
- sncb.L (synuclein beta L homeolog): marker via orthology, IEA based on SNCB (Hsa)
- sncb.S (synuclein beta S homeolog): marker via orthology, IEA based on SNCB (Hsa)
- fos.S (FBJ murine osteosarcoma viral oncogene homolog S homeolog): marker via orthology, IEA based on FOS (Hsa)
- psen1.S (presenilin 1 S homeolog): implicated via orthology, IEA based on PSEN1 (Hsa)
- atf2.S (activating transcription factor 2 S homeolog): marker via orthology, IEA based on ATF2 (Hsa)
- map2k6.L (mitogen-activated protein kinase kinase 6 L homeolog): implicated via orthology, IEA based on MAP2K6 (Hsa)
- fos.L (FBJ murine osteosarcoma viral oncogene homolog L homeolog): marker via orthology, IEA based on FOS (Hsa)
- snca.L (synuclein alpha L homeolog): marker via orthology, IEA based on SNCA (Hsa)
- mapt.S (microtubule associated protein tau S homeolog): implicated via orthology, IEA based on MAPT (Hsa)
- creb1.S (cAMP responsive element binding protein 1 S homeolog): marker via orthology, IEA based on CREB1 (Hsa)
- tardbp.S (TAR DNA binding protein S homeolog): marker via orthology, IEA based on TARDBP (Hsa)
- mapt.L (microtubule associated protein tau L homeolog): implicated via orthology, IEA based on MAPT (Hsa)
- creb1.L (cAMP responsive element binding protein 1 L homeolog): marker via orthology, IEA based on CREB1 (Hsa)
- tardbp.L (TAR DNA binding protein L homeolog): marker via orthology, IEA based on TARDBP (Hsa)
- hnmt.S (histamine N-methyltransferase S homeolog): marker via orthology, IEA based on HNMT (Hsa)
- hnmt.L (histamine N-methyltransferase L homeolog): marker via orthology, IEA based on HNMT (Hsa)
- atf2.L (activating transcription factor 2 L homeolog): marker via orthology, IEA based on ATF2 (Hsa)
- psen1.L (presenilin 1 L homeolog): implicated via orthology, IEA based on PSEN1 (Hsa)
- snca.S (synuclein alpha S homeolog): marker via orthology, IEA based on SNCA (Hsa)
